# FMN adenylyltransferase activity

Organism: Bos taurus
Source: Gene Ontology annotations
Aspect: molecular function
Evidence codes: IBA biological aspect of ancestor; IEA electronic annotation

Catalysis of the reaction: ATP + FMN = diphosphate + FAD.

Genes annotated directly (1):
- FLAD1 (flavin adenine dinucleotide synthetase 1): enables, IEA; IBA

Identifier: GO:0003919
Synonyms: ATP:FMN adenylyltransferase activity
Parent terms: is a adenylyltransferase activity
